microRNA set: BH3 domain binding (GO:0051434)
Species: Rattus norvegicus
Database: miEAA, GO Annotations indirect mature

microRNAs (8):
rno-miR-1-3p, rno-miR-106b-5p, rno-miR-15b-5p, rno-miR-16-5p, rno-miR-29a-3p, rno-miR-29c-3p, rno-miR-34a-5p, rno-miR-98-5p
